Organism: Homo sapiens
Source: Harmonizome dataset GO Biological Process Annotations 2023
Set type: biological process
Association: gene-biological process associations from curated gene annotations
Measurement: association by literature curation

Genes (9):
- ATRX (ATRX chromatin remodeler)
- CENPV (centromere protein V)
- EZH1 (enhancer of zeste 1 polycomb repressive complex 2 subunit)
- EZH2 (enhancer of zeste 2 polycomb repressive complex 2 subunit)
- HELLS (helicase, lymphoid specific)
- INSL6 (insulin like 6)
- SIRT2 (sirtuin 2)
- SIRT6 (sirtuin 6)
- SMCHD1 (structural maintenance of chromosomes flexible hinge domain containing 1)

Gene list: constitutive heterochromatin formation
Link: http://amigo.geneontology.org/amigo/term/GO_0140719
